Organism: Saccharomyces cerevisiae S288C
Source: Saccharomyces Genome Database phenotype annotations

Genes whose perturbation gives this phenotype (23):
- SEC4 (Rab family GTPase SEC4): dominant negative, classical genetics, nocodazole block release, reduced to <10% of cells compared to ~60% of wt cells after 2 hours PMID:15772160
- RHO1 (Rho family GTPase RHO1): conditional, classical genetics, elevated temperature (37°C) | nocodazole block release PMID:12419188
- AIM44 (Aim44p): null, classical genetics, increased generation of multibudded cells from 18.8% in wt cells to 61.2% in the null mutant; insens PMID:24451263
- CDC55 (protein phosphatase 2A regulatory subunit CDC55): null, classical genetics, increase in the number of multinucleate elongated cells containing irregular constrictions along the PMID:10329624
- DEF1 (DNA damage-responsive RNA polymerase-degradation factor DEF1): null, classical genetics, 20% of cells develop multiple large buds PMID:18069899
- HOF1 (formin-binding protein HOF1): null, homozygous diploid, elevated temperature (37°C), large increase in chained (51%) and multinucleate (44%) cells after 5 hours at 37 deg C; cells remai PMID:10679017; conditional, classical genetics, elevated temperature (37°C), cells complete a few cycles then arrest as small chains and lyse after germination PMID:9864366; null, classical genetics, elevated temperature (37°C), cells arrest in chains or clumps even after zymolyase treatment; septum fails to form between cell b PMID:9864366
- CDH1 (Cdh1p): null, classical genetics, 3-fold increase in the number of clustered cells PMID:19109423
- MMM1 (ERMES complex subunit MMM1): conditional, homozygous diploid, non-fermentable carbon source | elevated temperature (37°C), increase in the proportion of cells with two buds by six hours at the restrictive temperature on gly PMID:8089172
- BUD3 (Bud3p): overexpression, classical genetics, cytokinesis defects in >40% of cells PMID:11134078
- MOB1 (Mob1p): conditional, classical genetics, elevated temperature (34°C), during the first cell cycle the myosin ring fails to contract in 30% of cells; in subsequent cycles  PMID:11564880; conditional, classical genetics, permissive temperature (22°C), cell separation defect with 18-25% of cells persisting as unseparated chains of cells; independent o PMID:11564880
- DSE2 (Dse2p): null, homozygous diploid, defects in cell separation with long chains of cells that may result from a bipolar to unipolar budd PMID:11309124
- MYO2 (myosin 2): conditional, classical genetics, elevated temperature (37°C) | nocodazole block release, reduced to <10% of cells compared to ~60% of wt cells after 2 hours PMID:15772160
- DSE1 (Dse1p): null, classical genetics, defects in cell separation with bud scars visible on cells at the end of the chains PMID:11309124
- SDA1 (Sda1p): repressible, classical genetics, At 40 hours large-budded cells do not separate after zymolyase treatment PMID:10704371
- SEC10 (exocyst subunit SEC10): conditional, classical genetics, elevated temperature (37°C) | nocodazole block release, reduced to <10% of cells compared to ~60% of wt cells after 2 hours; actomyosin ring disassembly occ PMID:15772160
- SHS1 (septin SHS1): null, classical genetics, cytokinesis deficiency, elongated buds and multiple nuclei PMID:9790978
- MLC1 (Mlc1p): conditional, classical genetics, permissive temperature (24°C), severe defect in cytokinesis PMID:15210731
- MYO1 (myosin 1): null, classical genetics, increased generation of multibudded cells from 18.8% in wt cells to 60.7% in the null mutant PMID:24451263
- SEC3 (GTP-Rho binding exocyst subunit SEC3): conditional, classical genetics, elevated temperature (37°C) | nocodazole block release, reduced to <10% of cells compared to ~60% of wt cells after 2 hours; actomyosin ring disassembly occ PMID:15772160
- NDD1 (Ndd1p): unspecified, classical genetics, lack normal septa PMID:17122856
- IQG1 (Iqg1p): activation, classical genetics, increased frequency (32%) of chain formation relative to wt (9.5%) in zymolyase treated cells PMID:26085509; unspecified, classical genetics, increased frequency (26%) of chain formation relative to wt (9.5%) in zymolyase treated cells PMID:26085509
- DMA2 (ubiquitin-conjugating protein DMA2): overexpression, classical genetics, pronounced cytokinesis defect with delayed septin ring splitting PMID:22570619
- PTC1 (type 2C protein phosphatase PTC1): null, classical genetics, elevated temperature (38°C), increased appearance of multibudded cells resulting from a defect in cell separation after heat stre PMID:37042757

Phenotype: cytokinesis: decreased
The division of the cytoplasm and the plasma membrane of a cell and its separation into two daughter cells.
Child terms with annotated genes: cytokinesis: decreased (1,4-dithiothreitol) (1); cytokinesis: decreased (Congo Red) (1); cytokinesis: decreased (tunicamycin) (1)
